Relations of Homo sapiens LDHAL6B in curated interaction databases, through Pathway Commons

LDHAL6B interacts with ABAT (BioGRID) [PMID 26344197]; ABCB8 (BioGRID) [PMID 22939629]; ACSF2 (BioGRID) [PMID 33961781]; ALDH4A1 (BioGRID) [PMID 26344197]; APBB2 (IntAct/BioGRID) [PMID 26186194, 28514442, 33961781]; APOE (IntAct) [PMID 32814053]; APP (IntAct) [PMID 32814053]; APPL2 (IntAct/BioGRID) [PMID 25814554]; ARF1 (BioGRID) [PMID 26344197]; ARF4 (BioGRID) [PMID 26344197]; ARF5 (BioGRID) [PMID 26344197]; ATXN1 (IntAct) [PMID 32814053]; ATXN3 (IntAct) [PMID 32814053]; BAG1 (BioGRID) [PMID 34428256]; BCCIP (BioGRID) [PMID 22863883]; CAPN1 (BioGRID) [PMID 22863883]; CPS1 (BioGRID) [PMID 33961781]; DARS2 (BioGRID) [PMID 33961781]; DCTN1 (IntAct) [PMID 32814053]; DNLZ (IntAct/BioGRID) [PMID 28514442, 33961781]; ECHDC3 (BioGRID) [PMID 33961781]; GDA (BioGRID) [PMID 22863883]; GNS (BioGRID) [PMID 22863883]; HNRNPD (IntAct) [PMID 12107167]; HSF1 (BioGRID) [PMID 36339263].
LDHAL6B interacts with HSH2D (IntAct/BioGRID) [PMID 25814554]; HSPA5 (BioGRID) [PMID 26186194]; HTT (IntAct) [PMID 32814053]; KYNU (BioGRID) [PMID 22863883]; LDHA (BioGRID) [PMID 22863883]; MCCC1 (BioGRID) [PMID 33961781]; MDH1 (BioGRID) [PMID 26344197]; MTIF2 (IntAct/BioGRID) [PMID 26186194, 28514442, 33961781]; NAGK (BioGRID) [PMID 22863883]; NDRG1 (IntAct) [PMID 32814053]; NHERF1 (BioGRID) [PMID 22863883]; OPTN (IntAct) [PMID 32814053]; PARK7 (IntAct) [PMID 32814053]; PEPD (BioGRID) [PMID 22863883]; PINK1 (IntAct) [PMID 32814053]; PPOX (BioGRID) [PMID 33961781]; PRKN (IntAct) [PMID 32814053]; PRMT5 (IntAct/BioGRID) [PMID 23455924]; PRMT6 (IntAct/BioGRID) [PMID 23455924]; PSEN1 (IntAct) [PMID 32814053]; RAB1A (BioGRID) [PMID 26344197]; RAB5C (BioGRID) [PMID 26344197]; SMS (BioGRID) [PMID 22863883]; SNCA (IntAct) [PMID 32814053]; SNIP1 (BioGRID) [PMID 30404004].
LDHAL6B interacts with SOCS4 (IntAct/BioGRID) [PMID 25814554]; SOD1 (IntAct/BioGRID) [PMID 26344197, 32814053]; SORD (BioGRID) [PMID 26344197]; SUV39H1 (IntAct/BioGRID) [PMID 23455924]; TALDO1 (BioGRID) [PMID 26344197]; TARDBP (IntAct) [PMID 32814053]; TARS2 (BioGRID) [PMID 33961781]; TDP1 (IntAct) [PMID 32814053]; TKT (BioGRID) [PMID 26344197]; TMLHE (BioGRID) [PMID 33961781]; TP53 (BioGRID) [PMID 32807901]; TPI1 (BioGRID) [PMID 26344197]; UCHL1 (IntAct) [PMID 32814053]; WDR1 (BioGRID) [PMID 26344197]; ZNF276 (BioGRID) [PMID 33961781].